Organism: Aspergillus nidulans FGSC A4
Source: Gene Ontology annotations
Aspect: biological process
Evidence codes: IBA biological aspect of ancestor; IEA electronic annotation

Genes annotated directly: involved in, IEA (55):
ANIA_01973, ANIA_06627, tom70, ANIA_04876, ANIA_07016, ANIA_10129, ANIA_07106, ANIA_00906, ANIA_05950, ANIA_02050, ANIA_05710, ANIA_04547, ANIA_04886, ANIA_05641, ANIA_04207, ANIA_04589, ANIA_03026, ANIA_08291, ANIA_00417, ANIA_00706, ANIA_00922, ANIA_06591, ANIA_04463, vp16, sec23,
ANIA_02120, ANIA_08488, ANIA_05127, ANIA_01401, ANIA_02461, tom40, ANIA_07682, ANIA_07741, ANIA_00559, sec24, ANIA_01177, ANIA_00165, ANIA_10849, ANIA_03080, ANIA_01293, ANIA_00819, sar1, ANIA_03029, ANIA_05717, digA, ANIA_08795, ANIA_00697, ANIA_05972, ANIA_02164, ANIA_01105,
ANIA_06006, ANIA_05519, ANIA_02521, ANIA_06493, ANIA_04053

Genes annotated directly: involved in, IBA (18):
- ANIA_02169 (syntaxin family protein)
- ANIA_02418 (tethering complex ATP-binding subunit VPS33)
- ANIA_02474 (Rab family GTPase rabX)
- ANIA_03434 (putative RAS small monomeric GTPase)
- ANIA_03842 (Rab family GTPase rabB)
- ANIA_04281 (Rab family GTPase ypt1)
- ANIA_04450 (putative UBX domain protein)
- ANIA_04551 (uncharacterized protein)
- ANIA_04724 (Sec1 family protein)
- ANIA_05020 (Arf family GTPase arfB)
- ANIA_05912 (Arf family GTPase ARL1)
- ANIA_06080 (coatomer subunit zeta)
- ANIA_06531 (protein vps45)
- ANIA_07602 (Rab family GTPase rabC)
- ANIA_09526 (t-SNARE syntaxin)
- arfA (ADP-ribosylation factor arfA)
- sly1 (syntaxin-binding protein)
- snx41

Genes annotated directly: involved in, IBA; IEA (10):
sec17, ANIA_03642, tlgB, ANIA_04416, ANIA_00634, ANIA_04446, erv25, ANIA_01154, ANIA_08194, ANIA_01283

Further genes annotated to more specific terms (97):
- ANIA_01892 (protein transporter TIM17)
- ANIA_01238 (protein nup120)
- AN5812
- ANIA_04961 (DASH complex subunit DUO1)
- ANIA_06348 (protein transporter TIM23)
- ANIA_07731 (protein kapN)
- ANIA_02086 (FG-nucleoporin NUP159)
- ANIA_04056 (protein pexB)
- ANIA_03003 (putative endosome-associated ubiquitin isopeptidase (AmsH))
- ANIA_08246 (signal recognition protein srpA)
- pex1 (AAA family ATPase peroxin 1)
- ANIA_06898 (ESCRT-III subunit protein DID4)
- ANIA_02438 (GTPase GPN2)
- ANIA_00831 (SSH4 family protein)
- ANIA_03454 (protein pom152)
- hse1
- mvp1 (sorting nexin Mvp1)
- ANIA_04862 (GTPase-activating protein RNA1)
- sec13 (GTPase-activating protein SEC13)
- pex20 (protein pex20)
- pex19 (putative peroxisomal membrane protein receptor Pex19)
- ANIA_01190 (protein nup84)
- pam16
- mon1
- ANIA_04633 (MGR2/ROMO1 family protein)
- bro1 (putative signal transduction protein BroA)
- AN0122
- ANIA_07721 (translocon subunit SEC61)
- pex10 (ubiquitin-protein ligase peroxin 10)
- ANIA_00777 (uncharacterized protein)
- ANIA_06915 (bifunctional C97 family peptidase/thioredoxin family protein)
- ANIA_07481 (Iwr1 domain-containing protein)
- ANIA_10215 (uncharacterized protein)
- pex6 (AAA family ATPase peroxin 6)
- ANIA_06738 (protein nup170)
- ANIA_06269 (Sec62 family protein translocation protein)
- ANIA_02238 (putative DnaJ domain protein Psi)
- ANIA_04580 (signal recognition particle 14 kDa protein)
- ANIA_09118 (putative TOM core complex subunit Tom6)
- ANIA_06734 (nuclear import receptor MTR10)
- ANIA_06920 (ESCRT-III subunit protein VPS24)
- vps27 (ESCRT-0 subunit protein VPS27)
- ANIA_05536 (GTPase NPA3)
- pex14 (putative peroxisomal membrane anchor protein (Pex14))
- tim21 (protein tim21)
- ANIA_06258 (peroxisomal membrane protein PEX14)
- ANIA_03375 (DnaJ domain protein)
- pex12 (ubiquitin-protein ligase peroxin 12)
- ANIA_08719 (DASH complex subunit HSK3 family protein)
- ANIA_10754 (ATP-dependent 3'-5' DNA helicase)
- ANIA_05499 (protein mlp1)
- tim50
- ANIA_06143 (protein nup82)
- ANIA_11123 (uncharacterized protein)
- nap1 (histone chaperone NAP1)
- ANIA_04499 (protein nsp1)
- ANIA_00926 (karyopherin-beta family protein kapC)
- ANIA_10112 (nucleoporin)
- pam18 (protein pam18)
- ANIA_04915 (Rab family GTPase rabA)
- ANIA_04293 (protein nup133)
- ANIA_01442 (Sec63 complex subunit SEC66)
- pbsA
- ANIA_05482 (Ran GTPase)
- ANIA_10828 (mitochondrial import receptor subunit TOM7)
- ANIA_07360 (putative DnaJ domain protein (Mas5))
- ANIA_09109 (protein nup85)
- pam17
- ANIA_02686 (DASH complex subunit DAD1)
- hulA
- ANIA_03643 (putative endosomal peripheral membrane protein (Mon2))
- pex7 (protein pexG)
- kapA (karyopherin alpha)
- ANIA_00244 (CORVET complex membrane-binding subunit VPS8)
- ANIA_00806 (WD repeat protein)
- ANIA_00576 (ubiquitin-binding serine/threonine protein kinase VPS15)
- ANIA_01223 (putative signal sequence-binding GTPase GPN3)
- nic96 (linker nucleoporin NIC96)
- tim10
- ANIA_02281 (protein pexC)
- grpE (mitochondrial nucleotide exchange factor MGE1)
- ANIA_00143 (DASH complex subunit DAD3 family protein)
- ANIA_04612 (DASH complex subunit SPC19)
- ANIA_11344 (DASH complex subunit DAD4)
- snf7
- ANIA_03012 (karyopherin MSN5)
- ntf2
- vps10
- hsp70 (molecular chaperone Hsp70)
- ANIA_10034 (OPI10 family protein)
- tim44 (protein translocase subunit TIM44)
- ANIA_10407 (ZZ type zinc finger domain protein)
- ANIA_05588 (i-AAA protease YME1)
- pex13 (peroxin PEX13)
- ANIA_07037 (ESCRT-II subunit protein VPS36)
- ANIA_01064 (protein nup57)
- ANIA_05627 (protein sonB)

GO term: intracellular protein transport
The directed movement of proteins in a cell, including the movement of proteins between specific compartments or structures within a cell, such as organelles of a eukaryotic cell.
Identifier: GO:0006886
Parent terms: is a protein transport; is a intracellular transport; part of intracellular protein localization
Child terms with annotated genes: protein import into nucleus (37); protein export from nucleus (9); protein targeting to vacuole (18); protein transport to vacuole involved in ubiquitin-dependent protein catabolic process via the multivesicular body sorting pathway (14); protein import into peroxisome membrane (2); intracellular protein transmembrane transport (39); misfolded protein transport (2); protein transport along microtubule (6); beta barrel protein insertion into mitochondrial outer membrane (1)
